Organism: Sus scrofa
Source: Gene Ontology annotations
Aspect: cellular component
Evidence codes: IEA electronic annotation

Genes annotated directly (1):
- APOE (apolipoprotein E): part of, IEA

GO term: chylomicron remnant
A lipoprotein particle that is derived from a mature chylomicron particle by the removal of triglycerides from the chylomicron core by lipoprotein lipase and the subsequent loss of surface components. It characteristically contains apolipoprotein E (APOE) and is cleared from the blood by the liver.
Identifier: GO:0034360
Parent terms: is a chylomicron
